intracranial sinus thrombosis
Rattus norvegicus, Rat Genome Database disease ontology annotations

Formation or presence of a blood clot (THROMBUS) in the CRANIAL SINUSES, large endothelium-lined venous channels situated within the SKULL. Intracranial sinuses, also called cranial venous sinuses, include the superior sagittal, cavernous, lateral, petrous sinuses, and many others. Cranial sinus thrombosis can lead to severe HEADACHE; SEIZURE; and other neurological defects.

Identifier: DOID:3572
Synonyms: cerebral sinovenous thrombosis; Cranial Sinus Thromboses; Cranial Sinus Thrombosis; Cranial Venous Sinus Thrombosis; CSVT; Intracranial Sinus Thrombophlebitis
Parent terms: is a intracranial thrombosis
Child terms with annotated genes: sagittal sinus thrombosis (3)
Evidence codes: ISO sequence orthology

Genes annotated directly (3):
- F9 (coagulation factor IX): ISO from ClinVar PMID:19846852
- F2 (coagulation factor II, thrombin): ISO from CTD PMID:12269725
- Mthfr (methylenetetrahydrofolate reductase): ISO from CTD PMID:18941937

Shown not to apply (1):
- Gpx3 (glutathione peroxidase 3): no association, ISO PMID:20946167

Further genes annotated to more specific terms (3):
F5, Plau, Pros1
